# Diaphragmatic Hernia

Organism: Rattus norvegicus
Source: Rat Genome Database disease ontology annotations
Evidence codes: IEP expression pattern; ISO sequence orthology

Protrusion of abdominal structures into the THORAX as a result of congenital or traumatic defects in the respiratory DIAPHRAGM.

Genes annotated directly (47):
- Agt (angiotensinogen): ISO from CTD PMID:16292651
- Agtr1a (angiotensin II receptor, type 1a): ISO from CTD PMID:16292651
- Agtr1b (angiotensin II receptor, type 1b): ISO from CTD PMID:16292651
- Aqp5 (aquaporin 5): ISO from CTD PMID:17245593
- Bmp4 (bone morphogenetic protein 4): ISO from CTD PMID:18280291
- Cftr (CF transmembrane conductance regulator): ISO from CTD PMID:16473863
- Edn1 (endothelin 1): ISO from CTD PMID:10693666
- Ednra (endothelin receptor type A): ISO from CTD PMID:10693666
- Ednrb (endothelin receptor type B): ISO from CTD PMID:10693666
- Eln (elastin): ISO from CTD PMID:10359170
- Fgf18 (fibroblast growth factor 18): ISO from CTD PMID:17303798
- Fgf2 (fibroblast growth factor 2): ISO from CTD PMID:10646786
- Foxa2 (forkhead box A2): ISO from CTD PMID:16863852
- Gata4 (GATA binding protein 4): ISO from CTD PMID:18280291
- Gata6 (GATA binding protein 6): ISO from CTD PMID:18280291
- Gja1 (gap junction protein, alpha 1): ISO from CTD PMID:16292552
- Hoxa5 (homeo box A5): ISO from CTD PMID:18351244
- Hoxb3 (homeo box B3): ISO from CTD PMID:18351244
- Huwe1 (HECT, UBA and WWE domain containing E3 ubiquitin protein ligase 1): ISO from ClinVar PMID:25741868
- Icam1 (intercellular adhesion molecule 1): ISO from CTD PMID:12759764
- Igf1 (insulin-like growth factor 1): ISO from CTD PMID:10370016
- Igf2 (insulin-like growth factor 2): ISO from CTD PMID:10370016
- Il6 (interleukin 6): ISO from CTD PMID:18500730
- Kcna2 (potassium voltage-gated channel subfamily A member 2): ISO from CTD PMID:15088113
- Kcnb1 (potassium voltage-gated channel subfamily B member 1): ISO from CTD PMID:15088113
- Kcnma1 (potassium calcium-activated channel subfamily M alpha 1): ISO from CTD PMID:15088113
- Lrp2 (LDL receptor related protein 2): ISO from CTD PMID:17632512
- Myod1 (myogenic differentiation 1): IEP PMID:21258934
- Nkx2-1 (NK2 homeobox 1): IEP PMID:17245593; ISO from CTD PMID:10830305
- Nos3 (nitric oxide synthase 3): IEP PMID:7576705; ISO from CTD PMID:7576705
- Nppa (natriuretic peptide A): ISO from CTD PMID:11584395
- Nr2f2 (nuclear receptor subfamily 2, group F, member 2): ISO from CTD PMID:17436238
- Pax3 (paired box 3): IEP PMID:15616818
- Rlim (ring finger protein, LIM domain interacting): ISO from ClinVar PMID:25741868
- Rxra (retinoid X receptor alpha): IEP PMID:17270546
- Sftpb (surfactant protein B): ISO from CTD PMID:10830305
- Sftpc (surfactant protein C): ISO from CTD PMID:10751355
- Slit3 (slit guidance ligand 3): ISO from CTD PMID:17436238
- Stra6 (signaling receptor and transporter of retinol STRA6): ISO from CTD PMID:17273977
- Tgfb1 (transforming growth factor, beta 1): IEP PMID:19635314; ISO from CTD PMID:10646786
- Thra (thyroid hormone receptor alpha): ISO from CTD PMID:11685700
- Thrb (thyroid hormone receptor beta): ISO from CTD PMID:11685700
- Tnf (tumor necrosis factor): ISO from CTD PMID:10541330
- Uchl1 (ubiquitin C-terminal hydrolase L1): ISO from CTD PMID:18958481
- Vcam1 (vascular cell adhesion molecule 1): ISO from CTD PMID:12759764
- Wt1 (WT1 transcription factor): ISO from CTD PMID:17436238
- Zfpm2 (zinc finger protein, multitype 2): ISO from CTD PMID:17436238

Further genes annotated to more specific terms (105):
Ace, Actb, Afg3l2, Agtr2, Aldh1a2, Arid1a, Arid2, Armc9, Atp7a, Atrx, Cbl, Ccl2, Ccn2, Cdk8, Cep290, Chd7, Clcn4, Des, Dll3, Efemp1, Eng, Ep300, Epo, Fbn1, Fgfrl1,
Foxc2, Foxf1, Fras1, Frem1, Frem2, Frmpd4, Gon7, Htr2a, Igf1r, Igf2r, Igfbp3, Igfbp5, Insr, Kcna1, Kcnq5, Kif1a, Kif7, Kmt2d, Lage3, Lcn2, Lrp1, Ltbp4, Lztr1, Mesp2, Met,
Mks1, Mn1, Morc2, Mpo, Myh7, Myrf, Ndst1, Nipbl, Nsd1, Nup107, Nup133, Ogt, Osgep, Pdgfra, Pigl, Pim1, Pls3, Pmm2, Pprc1, Pqbp1, Ptch1, Ptger1, Ptgir, Rad21, Rhoa,
Robo4, Scnn1a, Scnn1b, Setd2, Sftpa1, Skic3, Slc12a2, Slc2a10, Slc6a4, Slit2, Smarca4, Sod1, Sod2, Sox7, Stag2, Stat3, Taf1, Tbx1, Tp53rka, Tprkb, Trio, Trps1, Trpv4, Vegfa, Wdr4,
Wdr44, Wdr73, Wnt11, Yrdc, Zfp592

Identifier: DOID:9009073
Synonyms: Diaphragmatic Hernias
Parent terms: is a diaphragm disease; is a enterocele
Child terms with annotated genes: spondylocostal dysostosis 1 (2); hiatus hernia (27); congenital diaphragmatic hernia (93)
